# abnormal protein localization to vacuolar membrane

Organism: Schizosaccharomyces pombe
Source: PomBase single-locus phenotype annotations

A cell phenotype observed in the vegetative growth phase of the life cycle in which the localization of a protein to the vacuolar membrane is abnormal.

Genes whose perturbation gives this phenotype (4):
- lam1 (Ragulator-Rag complex subunit Lam1): lam1delta (deletion, microscopy) PMID:29199950
- lam2 (guanyl-nucleotide exchange factor Lam2): lam2delta (deletion, microscopy) PMID:29199950
- lam3 (Ragulator complex subunit Lam3): lam3delta (deletion, microscopy) PMID:29199950
- lam4 (Ragulator-Rag complex subunit Lam4): lam4delta (deletion, microscopy) PMID:29199950

Further genes annotated to more specific terms (15):
- bhd1 (folliculin bhd1)
- cki2 (serine/threonine protein kinase (CK1 family) Cki2)
- fnp1 (folliculin complex subunit fnp1)
- gtr1 (Gtr1/RagA G protein Gtr1)
- gtr2 (RagC/D GTPase Gtr2)
- hfl1 (transporter Hfl1)
- iml1 (GATOR1-SEACIT GTPase activating complex subunit Iml1)
- npr2 (Npr2/3 complex subunit Npr2)
- npr3 (Npr2/3 complex subunit Npr3)
- pep12 (SNARE Pep12)
- pib2 (zf-FYVE type zinc finger protein and glutamine sensor Pib2)
- pik3 (phosphatidylinositol 3-kinase Pik3)
- sea3 (SEA complex subunit Sea3)
- shu1 (protein Shu1)
- vsl1 (SNARE protein Vam7)

Identifier: FYPO:0004249
Synonyms: abnormal protein localisation to vacuolar membrane; abnormal protein localization in vacuolar membrane; abnormal protein localization to vacuolar membrane during vegetative growth; abnormal protein localization to vacuole membrane
Parent terms: is a abnormal protein localization during vegetative growth
Child terms with annotated genes: abolished protein localization to vacuolar membrane (15); decreased protein localization to vacuolar membrane (6)
